GO term: PERK-mediated unfolded protein response
Species: Gallus gallus
Database: Gene Ontology annotations
Description: The series of molecular signals mediated by the endoplasmic reticulum membrane stress sensor PERK (PKR-like ER kinase). Begins with activation of PERK in response to endoplasmic reticulum (ER) stress and ends with regulation of a downstream cellular process, e.g. transcription. The main substrate of PERK is the translation initiation factor eIF2alpha. Serine-phosphorylation of eIF2alpha by PERK inactivates eIF2alpha and inhibits general protein translation. In addition, eIF2alpha phosphorylation preferentially increases the translation of selective mRNAs such as ATF4 (activating transcription factor 4), which up regulates a subset of UPR genes required to restore folding capacity.
Identifier: GO:0036499
Synonyms: endoplasmic reticulum unfolded protein response; PERK signaling; PERK branch of UPR; PKR-like ER kinase signal transduction; UPR signaling by PERK stress sensor
Parent terms: is a ER-nucleus signaling pathway; is a endoplasmic reticulum unfolded protein response; is a integrated stress response signaling
Aspect: biological process
Evidence codes: IEA electronic annotation; ISS sequence or structural similarity

Genes annotated directly (1):
- EIF2S1 (eukaryotic translation initiation factor 2 subunit alpha): involved in, IEA; ISS

Genes annotated directly: involved in, IEA (5):
EIF2AK3, ATF4, NFE2L2, QRICH1, RPAP2
